Organism: Homo sapiens
Source: DisGeNET, all sources
Class: Disease or Syndrome

Score 0.1 to 0.3 (6):
PNPLA6, VPS13B, CREBBP, EP300, RNF216, UBE3B

Score below 0.1, mostly text-mined (1):
OAT

Disease: Chorioretinal dystrophy
UMLS: C1857627
